Compound: Nortriptyline hydrochloride
Species: Homo sapiens
Database: DSigDB
Evidence: approved drug, ChEMBL activity

Targets (3):
- KCNH2 (potassium voltage-gated channel subfamily H member 2): Potency 7943.3 nM
- GLP1R (glucagon like peptide 1 receptor): Potency 6309.6 nM
- IDH1 (isocitrate dehydrogenase (NADP(+)) 1): Potency 23109.3 nM
